Organism: Mus musculus
Source: Gene Ontology annotations
Aspect: biological process
Evidence codes: IEA electronic annotation; IMP mutant phenotype; ISO sequence orthology; ISS sequence or structural similarity

Genes annotated directly (7):
- Lrp5 (low density lipoprotein receptor-related protein 5): involved in, IEA; ISO
- Pfkfb2 (6-phosphofructo-2-kinase/fructose-2,6-biphosphatase 2): involved in, ISO
- Bad (BCL2-associated agonist of cell death): acts upstream of or within, IMP PMID:12931191
- Adcy10 (adenylate cyclase 10): involved in, ISO
- Hk2 (hexokinase 2): involved in, ISO; IEA
- Gck (glucokinase): involved in, ISS; IEA; ISO
- Pfkfb1 (6-phosphofructo-2-kinase/fructose-2,6-biphosphatase 1): involved in, ISO

Further genes annotated to more specific terms (22):
Aldoa Bcl2l13 Eno1 Eno2 Eno3 Foxk1 Foxk2 Gapdh Gapdhrt Gapdhrt2 Gpi1 Gpr87 Hk1 Pfkl Pfkm Pfkp Pgam1 Pgam2 Pgk1 Pkm Tpi1 Yap1

GO term: glucose catabolic process
The chemical reactions and pathways resulting in the breakdown of glucose, the aldohexose gluco-hexose.
Identifier: GO:0006007
Synonyms: glucose breakdown; glucose catabolism; glucose degradation
Parent terms: is a glucose metabolic process; is a hexose catabolic process
Child terms with annotated genes: canonical glycolysis (23)
